Transcription factor: TBX19 (T-box transcription factor 19)
Species: Homo sapiens
Database: ChEA3 tissue library, hematopoietic
Content: genes co-expressed with the factor in samples of this tissue

Co-expressed genes (300):
TPPP2, AC019070.1, RP11-876F14.2, ABHD14A, LIPT1P1, HSD17B7P2, RP11-432M8.7, SDCBPP2, RP11-351O2.2, RP11-472F19.1, SDHCP2, PCDH8P1, RPL31P1, MAJIN, VEGFD, UGT2A2, TMEM215, RP3-474G15.1, RP11-78H18.2, RBBP5, LHFPL1, PCNAP1, ANKRD66, ENTPD5, HIRAP1,
DYNLL1P2, CTC-250P20.1, RBM48, GAPDHP50, SRRM1P2, COX7A2P2, SPINK13, DYNLL1P3, DEPDC7, SLC6A1, VN2R19P, RP11-557C9.1, RPL3P7, HMGB1P45, CHRM1, RPL13P2, RP11-164N20.2, RP11-152F13.13, AC006539.2, GS1-388B5.5, RPL7AP2, RPL7P9, RP11-175B9.3, RPL21P119, DUX4L47,
EEF1A1P6, RP11-7D5.2, RP11-214N15.5, EEF1A1P9, UQCRHP2, TECRP1, RPL3P12, BRWD1P1, RPL4P1, KIF18A, FAM149B1P1, RP13-585F24.1, RP11-622C24.1, TMEM216, RPL7P2, CYP27B1, NDUFAF5, TRIM49, EEF1A1P19, EEF1A1P11, GUCY1A1, RPL15P3, SDCBPP3, CNN2P1, LAPTM4BP1,
YWHAZP4, RPL15P20, PDE6H, TTLL8, RPL7P6, NPM1P27, RP11-8P13.1, C11orf40, RP1-40G4P.1, CCDC120, RPL21P120, CYP3A43, EEF1A1P22, EEF1A1P16, AC017079.4, TRA2A, ZNF200, RPS3AP5, HNRNPA1P67, AC098824.6, TMED7-TICAM2, RPS26P31, RP1-278E11.3, SLC28A2, ZNF519P1,
RPL21P7, RPL7P23, RPS4XP22, AC069513.1, YWHAZP6, ZNF101, HNRNPA1P39, TZMP1, SDHCP4, FAM120C, RP11-144L1.8, RPL15P2, IL12B, PIGR, ACTR3C, AC011242.5, SLC7A14, HNRNPA1P19, GRPR, A1BG, RP11-267J23.1, AC010468.1, RBM48P1, RP11-100N21.1, RP11-422P24.9,
KANK1, RTL9, FITM2, YWHAZP5, RPL3P10, RPL4P5, DMD, TNNT2, THAP12P3, EEF1A1P13, LYPD3, EEF1A1P8, HAMP, ZNF174, NPFFR1, HINT1P1, CES4A, RPL7P1, ANKRD23, RP11-30B1.1, RP11-16F15.2, ROPN1, SERPINB4, RP11-734J24.1, HNRNPA1P22,
RP11-220D10.1, RPS3AP26, HNRNPA1P12, DDO, C3orf70, DUX4L46, RP3-423B22.5, RP11-368M16.10, YWHAZP2, ZNF470, RP11-569G9.7, DECR2, RPL7P37, AC012454.4, ZFP42, RP11-231P20.2, HNRNPA3P8, KMT5B, RP11-543P15.1, ZNF490, RP11-1074O12.1, RP11-50D9.1, KCNH6, CTD-2102P23.1, RAB5B,
CHRNB4, RP11-339A7.1, AC092155.1, AC005251.3, ZNF37A, SERPINA10, RPS3AP25, LRRC37A7P, TCF23, CCNB3P1, ZNF726, RPL21P33, AC016712.1, SLC14A2, KLHL24, RPS3AP49, PRELID3A, C1QTNF6, TEX29, ADAMTS7P4, MCMDC2, LRRC27, RPL4P4, RPSAP45, AC016700.4,
RP11-58E21.1, CTD-2331H12.8, RP11-494K3.2, MOBP, RPL21P131, ADNP, YWHAQP5, AQP6, ZNF468, ELOCP28, TCEAL2, EEF1A1P20, HNRNPA3P11, RP4-701O16.5, SLC6A4, OPN1MW, THG1L, HNRNPA1P8, RPL21P18, NWD1, RPL23AP74, SYNPO2L, EEF1A1P4, HNRNPA1P4, RPL21P11,
ZNF843, CA5A, HNRNPA1P7, RPL35P2, PCDHB1, MISO1, RP1-228H13.1, RP11-256K7.1, TBC1D3P2, RPLP1P6, LIPC, NDE1P2, CCDC40, SLC52A1, AC073065.3, PPP1CB, KIAA0232, RP11-203F10.6, TTC27, PAFAH1B2, RPL21P28, ONECUT3, TTLL9, DENND2A, RP3-486D24.1,
GSG1, GRM4, PLEKHA1, TRIM73, RP11-229P13.2, ADRA1A, GYG2P1, ATP5MGP3, RPS6P22, IQANK1, GFOD2, ZNF90P3, AC006386.1, AC012005.1, LRRC74B, HAP1, RP11-613M5.2, CCT6P2, FKBP1C, RPL7P41, RPS26P8, SYP, CHCHD2P2, CTD-2270N23.1, RP11-382D8.5,
ADCY1, RPS18P6, HNRNPA1P64, RPS18P13, CA6, CHMP4C, RP11-331F4.1, RP11-346D6.4, HSP90AB2P, GGT6, RPSAP12, PFDN2, C1orf146, ANAPC4, EEF1A1P7, FTLP6, KIR3DX1, CDK5P1, MAPT, KIF25, MSL1, PNMA2, RPL21P129, MTND4P13, TNNI1
